Organism: Homo sapiens
Source: Harmonizome dataset NURSA Protein Complexes
Set type: protein complex
Association: protein-protein complex associations by identification of protein in complex recovered using IP-MS
Measurement: protein complex by immuno-precipitation followed by mass spectrometry

Genes (30):
- TYK2 (tyrosine kinase 2)
- HSPA6 (heat shock protein family A (Hsp70) member 6)
- COX4I1 (cytochrome c oxidase subunit 4I1)
- TUBB6 (tubulin beta 6 class V)
- PCBP1 (poly(rC) binding protein 1)
- POLR2E (RNA polymerase II, I and III subunit E)
- ARHGEF2 (Rho/Rac guanine nucleotide exchange factor 2)
- ITPKA (inositol-trisphosphate 3-kinase A)
- HSPA1B (heat shock protein family A (Hsp70) member 1B)
- TUBA3E (tubulin alpha 3e)
- TUBB2A (tubulin beta 2A class IIa)
- UBQLN4 (ubiquilin 4)
- TUBB4B (tubulin beta 4B class IVb)
- TUBB7P (tubulin beta 7 pseudogene)
- HSPA8 (heat shock protein family A (Hsp70) member 8)
- PLEC (plectin)
- DSG1 (desmoglein 1)
- AFAP1L2 (actin filament associated protein 1 like 2)
- HNRNPU (heterogeneous nuclear ribonucleoprotein U)
- CRBN (cereblon)
- FGF20 (fibroblast growth factor 20)
- CLPP (caseinolytic mitochondrial matrix peptidase proteolytic subunit)
- HSPA5 (heat shock protein family A (Hsp70) member 5)
- VPS13B (vacuolar protein sorting 13 homolog B)
- EEF1A2 (eukaryotic translation elongation factor 1 alpha 2)
- TUBB (tubulin beta class I)
- DSP (desmoplakin)
- DDX17 (DEAD-box helicase 17)
- EEF1G (eukaryotic translation elongation factor 1 gamma)
- TUBA1C (tubulin alpha 1c)

Set: BL921 (CCL18)
